# germ cell compartment morphology variant

Organism: Caenorhabditis elegans
Source: WormBase phenotype annotations

Any variation in the form or composition of the compartments in the germline of females/hermaphrodites compared to control animals. In C. elegans these compartments contain a nucleus and are connected to a common cytoplasm (rachis).  These compartments eventually undergo cellularization and become oocytes.

Genes whose perturbation gives this phenotype (302):
- aars-2: (RNAi) WBPaper00038381
- aco-2: (RNAi) WBPaper00038381
- acs-1: (RNAi) WBPaper00038381
- adr-1: (RNAi) WBPaper00038381
- agef-1: (RNAi) WBPaper00038381
- algn-2: (RNAi) WBPaper00038381
- aos-1: (RNAi) WBPaper00038381
- asb-1: (RNAi) WBPaper00038381
- atad-3: (RNAi) WBPaper00038381
- atp-1: (RNAi) WBPaper00038381
- atp-3: (RNAi) WBPaper00038381
- atp-4: (RNAi) WBPaper00038381
- B0041.9: (RNAi) WBPaper00038381
- B0250.19: (RNAi) WBPaper00038381
- B0412.6: (RNAi) WBPaper00038381
- B0412.7: (RNAi) WBPaper00038381
- bath-44: (RNAi) WBPaper00038381
- bcas-2 (Pre-mRNA-splicing factor SPF27): (RNAi) WBPaper00038381
- bud-31: (RNAi) WBPaper00038381
- C01B9.1: (RNAi) WBPaper00038381
- C02F5.12: (RNAi) WBPaper00038381
- C03H5.10: (RNAi) WBPaper00038381
- C05C8.7: (RNAi) WBPaper00038381
- C14C11.4: (RNAi) WBPaper00038381
- C36A4.4: (RNAi) WBPaper00038381
- C37C3.2: (RNAi) WBPaper00038381
- C49A9.9: (RNAi) WBPaper00038381
- C56A3.8: (RNAi) WBPaper00038381
- cap-1: (RNAi) WBPaper00038381
- cars-1: (RNAi) WBPaper00038381
- ccf-1: (RNAi) WBPaper00038381
- ccm-3: (RNAi) WBPaper00038381
- cct-1: (RNAi) WBPaper00038381
- cct-2: (RNAi) WBPaper00038381
- cct-4: (RNAi) WBPaper00038381
- cct-5: (RNAi) WBPaper00038381
- cct-6: (RNAi) WBPaper00038381
- cct-7: (RNAi) WBPaper00038381
- cct-8: (RNAi) WBPaper00038381
- cdc-25.1: (RNAi) WBPaper00038381
- cdc-26: (RNAi) WBPaper00038381
- cdk-1: (RNAi) WBPaper00038381
- chc-1: (RNAi) WBPaper00038381
- clec-208: (RNAi) WBPaper00038381
- cmd-1: (RNAi) WBPaper00038381
- cogc-2: (RNAi) WBPaper00038381
- cogc-4: (RNAi) WBPaper00038381
- copb-2: (RNAi) WBPaper00038381
- cwf-19L2: (RNAi) WBPaper00038381
- cyb-1: (RNAi) WBPaper00038381
- cyb-3 (G2/mitotic-specific cyclin-B3): (RNAi) WBPaper00038381
- D1007.20: (RNAi) WBPaper00038381
- D2005.1: (RNAi) WBPaper00038381
- dad-1: (RNAi) WBPaper00038381
- dhc-1: (RNAi) WBPaper00038381
- dhc-3: (RNAi) WBPaper00038381
- dlc-1: (RNAi) WBPaper00038381
- dyn-1: (RNAi) WBPaper00038381
- E02H9.3: (RNAi) WBPaper00038381
- ect-2: (RNAi) WBPaper00038381
- eef-1G: (RNAi) WBPaper00038381
- eef-2: (RNAi) WBPaper00038381
- egg-4: (RNAi) WBPaper00038381
- egg-5: (RNAi) WBPaper00038381
- egl-45: (RNAi) WBPaper00038381
- eif-1: (RNAi) WBPaper00038381
- eif-2Bdelta: (RNAi) WBPaper00038381
- eif-2beta (Eukaryotic translation initiation factor 2 subunit 2): (RNAi) WBPaper00038381
- eif-2gamma: (RNAi) WBPaper00038381
- eif-3.B: (RNAi) WBPaper00038381
- eif-3.D: (RNAi) WBPaper00038381
- eif-3.E: (RNAi) WBPaper00038381
- emc-2: (RNAi) WBPaper00038381
- erfa-3: (RNAi) WBPaper00038381
- erm-1: (RNAi) WBPaper00038381
- etr-1: (RNAi) WBPaper00038381
- exos-9: (RNAi) WBPaper00038381
- F01G10.9: (RNAi) WBPaper00038381
- F15D3.4 (SERPIN domain-containing protein): (RNAi) WBPaper00038381
- F21D12.2: (RNAi) WBPaper00038381
- F21D5.7: (RNAi) WBPaper00038381
- F22G12.3: (RNAi) WBPaper00038381
- F23H11.2: (RNAi) WBPaper00038381
- F29C6.1: (RNAi) WBPaper00038381
- F29G6.1: (RNAi) WBPaper00038381
- F32D8.13: (RNAi) WBPaper00038381
- F32D8.5: (RNAi) WBPaper00038381
- F38A1.8: (RNAi) WBPaper00038381
- F46A8.3: (RNAi) WBPaper00038381
- F59C6.12: (RNAi) WBPaper00038381
- fars-1: (RNAi) WBPaper00038381
- fbxa-215: (RNAi) WBPaper00038381
- fkh-6: (RNAi) WBPaper00038381
- fos-1: (RNAi) WBPaper00038381
- gars-1: (RNAi) WBPaper00038381
- gck-1: (RNAi) WBPaper00038381
- gfat-2: (RNAi) WBPaper00038381
- gld-1: (RNAi) WBPaper00038381
- gna-2: (RNAi) WBPaper00038381
- hmg-3: (RNAi) WBPaper00038381
- hsp-1: (RNAi) WBPaper00038381
- hsp-4: (RNAi) WBPaper00038381
- hst-1 (Heparan sulfate N-sulfotransferase 1): (RNAi) WBPaper00038381
- ifet-1: (RNAi) WBPaper00038381
- iff-1: (RNAi) WBPaper00038381
- ify-1 (Securin-like protein): (RNAi) WBPaper00038381
- ima-3: (RNAi) WBPaper00038381
- ints-4: (RNAi) WBPaper00038381
- inx-14: (RNAi) WBPaper00038381
- inx-8: (RNAi) WBPaper00038381
- inx-9: (RNAi) WBPaper00038381
- itr-1: (RNAi) WBPaper00038381
- K07C5.12: (RNAi) WBPaper00038381
- kars-1: (RNAi) WBPaper00038381
- kdp-1: (RNAi) WBPaper00038381
- kin-19: (RNAi) WBPaper00038381
- lam-1: (RNAi) WBPaper00038381
- lam-2: (RNAi) WBPaper00038381
- let-526: (RNAi) WBPaper00038381
- let-70: (RNAi) WBPaper00038381
- let-754: (RNAi) WBPaper00038381
- let-765: (RNAi) WBPaper00038381
- let-767: (RNAi) WBPaper00038381
- lgc-46: (RNAi) WBPaper00038381
- lpd-7: (RNAi) WBPaper00038381
- lst-4: (RNAi) WBPaper00050421
- mam-4: (RNAi) WBPaper00038381
- mcm-6 (DNA replication licensing factor mcm-6): (RNAi) WBPaper00038381
- mdt-17: (RNAi) WBPaper00038381
- mdt-19: (RNAi) WBPaper00038381
- mfsd-13.2: (RNAi) WBPaper00038381
- mig-22: (RNAi) WBPaper00038381
- mog-7: (RNAi) WBPaper00038381
- mua-3: (RNAi) WBPaper00038381
- nars-1 (Asparagine--tRNA ligase, cytoplasmic): (RNAi) WBPaper00038381
- ndub-10: (RNAi) WBPaper00038381
- nhr-23: (RNAi) WBPaper00038381
- nhr-25: (RNAi) WBPaper00038381
- nmy-2: (RNAi) WBPaper00038381
- noca-1: (RNAi) WBPaper00038381
- nol-56: (RNAi) WBPaper00038381
- npp-10: (RNAi) WBPaper00038381
- npp-7: (RNAi) WBPaper00038381
- nspb-1: (RNAi) WBPaper00038381
- nspb-2: (RNAi) WBPaper00038381
- nspb-3: (RNAi) WBPaper00038381
- nspb-4: (RNAi) WBPaper00038381
- nspb-5: (RNAi) WBPaper00038381
- nssp-34: (RNAi) WBPaper00038381
- nud-1: (RNAi) WBPaper00038381
- oma-1: (RNAi) WBPaper00038381
- ostd-1: (RNAi) WBPaper00038381
- paa-1: (RNAi) WBPaper00038381
- pab-1: (RNAi) WBPaper00038381
- pap-1: (RNAi) WBPaper00038381
- pas-3: (RNAi) WBPaper00038381
- pas-4: (RNAi) WBPaper00038381
- pas-5 (Proteasome subunit alpha type-5): (RNAi) WBPaper00038381
- pas-6: (RNAi) WBPaper00038381
- pbs-1: (RNAi) WBPaper00038381
- pbs-2: (RNAi) WBPaper00038381
- pbs-3: (RNAi) WBPaper00038381
- pbs-4: (RNAi) WBPaper00038381
- pbs-5: (RNAi) WBPaper00038381
- pbs-6 (Proteasome subunit beta type-1): (RNAi) WBPaper00038381
- pbs-7: (RNAi) WBPaper00038381
- pcf-11: (RNAi) WBPaper00038381
- pdha-1: (RNAi) WBPaper00038381
- perm-2: (RNAi) WBPaper00038381
- perm-4: (RNAi) WBPaper00038381
- perm-5: (RNAi) WBPaper00038381
- pes-8: (RNAi) WBPaper00038381
- pgm-3: (RNAi) WBPaper00038381
- pigb-1: (RNAi) WBPaper00038381
- pnk-1: (RNAi) WBPaper00038381
- pop-1: (RNAi) WBPaper00038381
- pqn-80 (HUN domain-containing protein;Hpc2-related domain-containing protein): (RNAi) WBPaper00038381
- puf-3: (RNAi) WBPaper00038381
- R09E10.6: (RNAi) WBPaper00038381
- R151.11: (RNAi) WBPaper00038381
- R151.12: (RNAi) WBPaper00038381
- R151.13: (RNAi) WBPaper00038381
- R186.3: (RNAi) WBPaper00038381
- R186.8: (RNAi) WBPaper00038381
- rab-5: (RNAi) WBPaper00038381
- ran-1 (GTP-binding nuclear protein ran-1): (RNAi) WBPaper00038381
- ran-2: (RNAi) WBPaper00038381
- ran-3: (RNAi) WBPaper00038381
- rars-1: (RNAi) WBPaper00038381
- rbx-1: (RNAi) WBPaper00038381
- rga-3: (RNAi) WBPaper00038381
- rhgf-3: (RNAi) WBPaper00038381
- rho-1: (RNAi) WBPaper00038381
- ribo-1: (RNAi) WBPaper00038381
- rig-6: (RNAi) WBPaper00038381
- rmd-1 (Regulator of microtubule dynamics protein 1): (RNAi) WBPaper00038381
- rme-8: (RNAi) WBPaper00038381
- rnp-4: (RNAi) WBPaper00038381
- rnr-1: (RNAi) WBPaper00038381
- rnr-2 (Ribonucleoside-diphosphate reductase small chain): (RNAi) WBPaper00038381
- rpb-11: (RNAi) WBPaper00038381
- rpc-2: (RNAi) WBPaper00038381
- rpc-25: (RNAi) WBPaper00038381
- rpl-10L: (RNAi) WBPaper00038381
- rpl-11.1: (RNAi) WBPaper00038381
- rpl-14: (RNAi) WBPaper00038381
- rpl-18A: (RNAi) WBPaper00038381
- rpl-19: (RNAi) WBPaper00038381
- rpl-21: (RNAi) WBPaper00038381
- rpl-22: (RNAi) WBPaper00038381
- rpl-23: (RNAi) WBPaper00038381
- rpl-23A.2: (RNAi) WBPaper00038381
- rpl-3: (RNAi) WBPaper00038381
- rpl-30: (RNAi) WBPaper00038381
- rpl-35: (RNAi) WBPaper00038381
- rpl-36A: (RNAi) WBPaper00038381
- rpl-4: (RNAi) WBPaper00038381
- rpl-5: (RNAi) WBPaper00038381
- rpl-6: (RNAi) WBPaper00038381
- rpl-7: (RNAi) WBPaper00038381
- rpl-7A: (RNAi) WBPaper00038381
- rpl-8 (Large ribosomal subunit protein uL2): (RNAi) WBPaper00038381
- rpl-9: (RNAi) WBPaper00038381
- rplp-0: (RNAi) WBPaper00038381
- rpn-1: (RNAi) WBPaper00038381
- rpn-2: (RNAi) WBPaper00038381
- rpn-3: (RNAi) WBPaper00038381
- rpn-6.1: (RNAi) WBPaper00038381
- rpn-7: (RNAi) WBPaper00038381
- rps-10: (RNAi) WBPaper00038381
- rps-17: (RNAi) WBPaper00038381
- rps-24: (RNAi) WBPaper00038381
- rps-26: (RNAi) WBPaper00038381
- rps-29: (RNAi) WBPaper00038381
- rps-5: (RNAi) WBPaper00038381
- rps-6: (RNAi) WBPaper00038381
- rps-7: (RNAi) WBPaper00038381
- rpsa-1: (RNAi) WBPaper00038381
- rpt-1: (RNAi) WBPaper00038381
- rpt-3: (RNAi) WBPaper00038381
- rpt-4: (RNAi) WBPaper00038381
- rpt-5: (RNAi) WBPaper00038381
- sar-1: (RNAi) WBPaper00038381
- sec-12: (RNAi) WBPaper00038381
- sec-23: (RNAi) WBPaper00038381
- sec-24.2: (RNAi) WBPaper00038381
- sec-61.A: (RNAi) WBPaper00038381
- sly-1: (RNAi) WBPaper00038381
- sna-3: (RNAi) WBPaper00038381
- snfc-5: (RNAi) WBPaper00038381
- snr-1: (RNAi) WBPaper00038381
- snr-4: (RNAi) WBPaper00038381
- snr-6: (RNAi) WBPaper00038381
- snx-14: (RNAi) WBPaper00038381
- spcs-1: (RNAi) WBPaper00038381
- spg-7: (RNAi) WBPaper00038381
- spin-2: (RNAi) WBPaper00038381
- spk-1: (RNAi) WBPaper00038381
- sptf-3: (RNAi) WBPaper00038381
- srpa-68 (Signal recognition particle subunit SRP68): (RNAi) WBPaper00038381
- srz-23: (RNAi) WBPaper00038381
- stt-3: (RNAi) WBPaper00038381
- syx-18: (RNAi) WBPaper00038381
- syx-4 (Putative syntaxin-4): (RNAi) WBPaper00038381
- T02H6.11: (RNAi) WBPaper00038381
- T05G5.17 (ncRNA): (RNAi) WBPaper00038381
- T05H4.11: (RNAi) WBPaper00038381
- T07A9.14: (RNAi) WBPaper00038381
- tads-1: (RNAi) WBPaper00038381
- tag-307: (RNAi) WBPaper00038381
- tag-335: (RNAi) WBPaper00038381
- tat-5: (RNAi) WBPaper00038381
- tba-1: (RNAi) WBPaper00038381
- tbg-1: (RNAi) WBPaper00038381
- tbx-33: (RNAi) WBPaper00038381
- timm-23: (RNAi) WBPaper00038381
- tkr-3: (RNAi) WBPaper00038381
- tln-1: (RNAi) WBPaper00038381
- tpxl-1: (RNAi) WBPaper00038381
- txdc-9: (RNAi) WBPaper00038381
- uba-1: (RNAi) WBPaper00038381
- ubq-1: (RNAi) WBPaper00038381
- unc-32: (RNAi) WBPaper00038381
- use-1: (RNAi) WBPaper00038381
- utp-14: (RNAi) WBPaper00038381
- vab-15: (RNAi) WBPaper00038381
- vha-12: (RNAi) WBPaper00038381
- vha-16: (RNAi) WBPaper00038381
- vha-17: (RNAi) WBPaper00038381
- vha-2: (RNAi) WBPaper00038381
- vtip-1: (RNAi) WBPaper00038381
- Y24D9A.10: (RNAi) WBPaper00038381
- Y24D9A.9 (ncRNA): (RNAi) WBPaper00038381
- Y41E3.1: (RNAi) WBPaper00038381
- Y51H7C.41: (RNAi) WBPaper00038381
- Y54G2A.15: (RNAi) WBPaper00038381
- Y54H5A.2: (RNAi) WBPaper00038381
- Y57E12AL.6: (RNAi) WBPaper00038381
- Y57G7A.5: (RNAi) WBPaper00038381
- ZC247.1: (RNAi) WBPaper00038381
- ZC434.4: (RNAi) WBPaper00038381
- zmp-2: (RNAi) WBPaper00038381

Further genes annotated to more specific terms (252):
F35C5.3, rpl-18, rps-12, rpl-13, tomm-40, arf-1, pitp-1, hcp-3, apc-1, lpd-2, snap-1, atp-2, C16A3.11, Y32G9B.1, rrsr-1, etc-1, szy-4, kin-18, mpk-1, sec-16A.1, cbd-1, prp-38, F45G2.8, fem-3, vha-13,
ctps-1, mrpl-47, rpl-12, thoc-2, efr-3, Y48G8AL.7, H06I04.8, cyk-7, dgtr-1, him-4, hmgs-1, hsp-90, sec-24.1, atln-1, ifg-1, let-513, vha-11, K07F5.14, byn-1, prp-8, pat-4, mup-2, vha-1, lin-3, glp-4,
ptr-2, rab-1, ptc-1, orai-1, hel-1, ZC376.8, imb-3, oops-1, dut-1, rps-27A, rps-8, C47G2.3, sqt-1, syf-3, prp-4, lin-41, rps-9, hmgr-1, T01C3.11, vha-19, snr-2, K11H12.13, ykt-6, his-68, T26G10.1,
rme-2, atg-7, algn-11, rps-14, copa-1, ipgm-1, let-711, vps-45, act-5, vha-14, csn-2, rpl-15, slx-1, F37C12.14, rpl-26, mog-5, plc-1, rike-1, nmt-1, F55B11.2, mrps-10, syx-5, dars-1, snap-29, T02H6.3,
pat-3, abcf-1, T04A8.7, vps-4, pat-10, lsm-5, egg-6, rpl-31, pcn-1, rps-20, eef-1A.1, rps-21, sqv-4, pars-1, 21ur-14273, trpp-3, smgl-1, fib-1, mdt-15, rpl-17, let-607, rog-1, F49C12.12, C11E4.6, uri-1,
tfg-1, mup-4, fdps-1, col-131, copb-1, sec-5, cpsf-1, uaf-2, sftb-1, dvc-1, lars-1, rpb-2, ins-17, copd-1, egg-3, ubq-2, nsf-1, rab-8, his-47, ned-8, rpl-36, nhr-8, F28C6.11, bud-13, F28D1.13,
arf-5, perm-1, snr-7, cyk-4, cyk-3, ppk-1, let-60, vha-8, rps-19, pod-1, H06I04.9, knl-2, ttr-14, sca-1, nhr-112, his-65, cgh-1, unc-45, rpl-10a, gbf-1, rps-2, T11G6.5, ggtb-1, hrpr-1, eif-3.I,
atx-2, osgn-1, apb-1, rps-3A, erfa-1, snr-5, evl-20, spcs-2, F26C11.3, syf-1, gld-3, mdt-18, npp-20, tost-1, E03H4.8, rps-13, ZK686.3, lin-45, lpin-1, F54E7.11, his-57, teg-4, epi-1, vha-9, rei-2,
rab-11.1, rps-15, eif-3.C, act-4, rps-23, plc-3, czw-1, csn-6, wee-1.3, lmn-1, noah-2, rps-18, rps-3, rps-28, air-1, spcs-3, K11H12.12, cbp-1, F48G7.5, ule-1, ani-2, gfat-1, eftu-2, let-502, rps-11,
chs-1, perm-3, plrg-1, rps-16, arp-11, prp-19, trcs-1, Y51A2A.4, rpl-39, vha-10, daf-9, ostb-1, vha-4, rab-6.2, gld-2, fasn-1, skp-1, nkb-1, trd-1, mek-2, ucr-1, copg-1, ral-1, trcs-2, copz-1,
aps-1, his-61

Identifier: WBPhenotype:0001969
Parent terms: is a germ cell morphology variant
Child terms with annotated genes: germ cell compartment nuclei number variant (254); germ cell compartment size variant (194); germ cell partition morphology variant (84); germ cell compartment expansion variant (438)
